rRNA transcription (GO:0009303)
Rattus norvegicus, miEAA, GO Annotations indirect mature

microRNAs (5):
- rno-miR-181a-5p
- rno-miR-30c-5p
- rno-miR-30b-5p
- rno-miR-34a-5p
- rno-miR-30a-5p
